Organism: Candida tropicalis MYA-3404
Source: Gene Ontology annotations
Aspect: molecular function
Evidence codes: IEA electronic annotation

Genes annotated directly: enables, IEA (9):
- CTRG_02517 (uncharacterized protein)
- CTRG_02518 (uncharacterized protein)
- CTRG_03126 (uncharacterized protein)
- CTRG_04604 (uncharacterized protein)
- KAR3 (Kar3p)
- KIP1 (Kip1p)
- KIP2 (Kip2p)
- KIP3 (tubulin-dependent ATPase)
- KIP4 (Kip4p)

GO term: microtubule motor activity
A motor activity that generates movement along a microtubule, driven by ATP hydrolysis.
Identifier: GO:0003777
Synonyms: ATP-dependent microtubule motor activity
Parent terms: is a cytoskeletal motor activity; is a polypeptide conformation or assembly isomerase activity; is a ATP-dependent activity
Child terms with annotated genes: minus-end-directed microtubule motor activity (1)
